Organism: Homo sapiens
Source: CellMarker 2.0
Tissue: Fetal thymus
Condition: normal

Marker genes (5):
- CD1B (CD1b molecule): experiment (PMID 31604687)
- CD3D (CD3 delta subunit of T-cell receptor complex): experiment (PMID 31604687)
- CD3G (CD3 gamma subunit of T-cell receptor complex): experiment (PMID 31604687)
- LCK (LCK proto-oncogene, Src family tyrosine kinase): experiment (PMID 31604687)
- TRBC2 (T cell receptor beta constant 2): experiment (PMID 31604687)

Cell type: T cell, Fetal thymus
Cell Ontology: CL:0000084
Papers: Single-Cell RNA Sequencing Resolves Spatiotemporal Development of Pre-thymic Lymphoid Progenitors and Thymus Organogenesis in Human Embryos. Immunity 2019 (PMID 31604687)
